GO term: negative regulation of T-helper 17 cell differentiation
Species: Bos taurus
Database: Gene Ontology annotations
Description: Any process that stops, prevents or reduces the frequency, rate or extent of T-helper 17 cell differentiation.
Identifier: GO:2000320
Parent terms: is a negative regulation of immune effector process; is a negative regulation of T-helper cell differentiation; is a negative regulation of T-helper 17 type immune response; is a regulation of T-helper 17 cell differentiation
Regulates: negatively regulates T-helper 17 cell differentiation
Child terms with annotated genes: negative regulation of T-helper 17 cell lineage commitment (4)
Aspect: biological process
Evidence codes: IEA electronic annotation; ISS sequence or structural similarity

Genes annotated directly (1):
- ZC3H12A (zinc finger CCCH-type containing 12A): involved in, ISS; IEA

Genes annotated directly: involved in, IEA (6):
ASCL2 FOXP3 RC3H1 RC3H2 SMAD7 TBX21

Further genes annotated to more specific terms (3):
JAK3 CD69 LOXL3
